Cell type: Endothelial cell, Adipose tissue
Species: Homo sapiens
Database: CellMarker 2.0
Cell Ontology: CL:0000115
Papers: Improvement of postnatal neovascularization by human adipose tissue-derived stem cells. Circulation 2004 (PMID 15238461) | Chemotaxis and differentiation of human adipose tissue CD34+/CD31- progenitor cells: role of stromal derived factor-1 released by adipose tissue capillary endothelial cells. Stem cells (Dayton, Ohio) 2007 (PMID 17525234) | An improved and reliable method for isolation of microvascular endothelial cells from human omentum. Microcirculation (New York, N.Y. : 1994) 2011 (PMID 21854489) | Endothelial differentiation of diabetic adipose-derived stem cells. The Journal of surgical research 2014 (PMID 25091340) | Characterization of mechanical and regenerative properties of human, adipose stromal cells. Cellular and molecular bioengineering 2014 (PMID 25484990) | Heterogeneity in the perirenal region of humans suggests presence of dormant brown adipose tissue that contains brown fat precursor cells. Molecular metabolism 2019 (PMID 31079959) | Endothelial-to-Mesenchymal Transition in Human Adipose Tissue Vasculature Alters the Particulate Secretome and Induces Endothelial Dysfunction. Arteriosclerosis, thrombosis, and vascular biology 2019 (PMID 31434495) | Spatial mapping reveals human adipocyte subpopulations with distinct sensitivities to insulin. Cell metabolism 2021 (PMID 34380013)
Tissue: Adipose tissue
Condition: normal

Marker genes (11):
- PTPRC (protein tyrosine phosphatase receptor type C): reported as CD45; company (PMID )
- NGFR (nerve growth factor receptor): reported as CD271; company (PMID )
- CDH5 (cadherin 5): reported as CD144; experiment (PMID 31434495)
- PROM1 (prominin 1): reported as CD133; experiment (PMID 15238461)
- VWF (von Willebrand factor): experiment (PMID 31434495)
- PECAM1 (platelet and endothelial cell adhesion molecule 1): reported as CD31; company (PMID ); experiment (PMID 15238461, 17525234, 21854489, 25091340, 25484990, 31079959, 31434495)
- ENG (endoglin): company (PMID ); experiment (PMID 21854489)
- PECAM: experiment (PMID 34380013)
- CD34 (CD34 molecule): company (PMID ); experiment (PMID 15238461, 25484990)
- ABCG2 (ATP binding cassette subfamily G member 2 (JR blood group)): experiment (PMID 15238461)
- MCAM (melanoma cell adhesion molecule): reported as CD146; company (PMID )
